Organism: Homo sapiens
Source: Enrichr library Rummagene signatures
Set type: gene sets mined from supplementary tables of open-access papers
Resource: https://rummagene.com/

Labelled down (866):
ABCB9, ABHD11, ABHD12, ABHD13, ABLIM3, ABTB3, ACACB, ACAD9, ACSL5, ACTN1, ACTR1B, ACVR1, ACYP1, ADA, ADORA2B, AGAP1, AGFG2, AGTRAP, AKAP10, AKAP12, AKIP1, AKT3, ALDH16A1, ALG10, ALG10B,
ALKBH6, ALOX5AP, AMDHD2, AMIGO2, ANGPTL4, ANKRD10, ANKRD28, ANKRD44, ANKRD9, ANLN, ANO1, AP3B2, APAF1, APBB2, APOBEC3B, APOBEC3D, APOBEC3F, APOBEC3G, APOBEC3H, APPBP2, ARAP3, ARHGAP18, ARHGAP26, ARHGEF12, ARHGEF40,
ARHGEF9, ARID1B, ARMCX5, ARMCX5-GPRASP2, ARPC1B, ARRB1, ASAP1, ASB3, ASXL2, ATAD2, ATP13A3, ATP1A1, ATP1B1, ATP2B4, ATP6V1D, ATP8B3, ATPAF2, ATXN7L1, AURKA, AURKB, B3GALT5, B3GLCT, BAIAP2, BARD1, BBLN,
BBS7, BCAN, BICC1, BICD1, BICRAL, BID, BIN1, BIRC8, BLOC1S1, BLZF1, BMI1, BNIP3L, BOD1, BOD1L2, BORCS8, BPGM, BTBD19, BTBD3, C1GALT1C1, C3, CA9, CALHM2, CALHM3, CAMKMT, CANT1,
CAPRIN1, CARD10, CARD19, CARMIL1, CBR3, CCDC15, CCDC6, CCDC61, CCDC71L, CCHCR1, CCNA2, CCNB1, CD109, CD22, CD70, CDC42EP4, CDCA3, CDCP1, CDIN1, CDIPT, CDKN2C, CELSR1, CENPA, CENPE, CENPF,
CENPI, CENPK, CENPM, CEP55, CEP63, CEP70, CHAC2, CHEK1, CIB1, CLCC1, CLDN1, CLDN11, CLGN, CLIP1, CLIP2, CLIP4, CLMN, CLN6, CLSTN2, CMC1, CMPK1, CMTM6, CNIH3, CNN3, CNOT6,
CNOT9, CNTNAP3, CNTNAP3B, CNTNAP3C, CNTRL, COL13A1, COL1A1, COL6A1, COL7A1, COMMD3, COMMD3-BMI1, COQ3, CORO6, COX5B, COX7A2L, CREB1, CRY1, CSRNP1, CST5, CST6, CTAGE1, CTAGE15, CTAGE4, CTAGE6, CTAGE8,
CTAGE9, CTNNAL1, CUL2, CUX1, CX3CL1, CYBC1, DBNL, DCAF10, DCBLD2, DCLK1, DDB2, DDHD1, DENND4C, DENND5B, DENND6A, DEPDC1B, DESI1, DGAT2, DGUOK, DHFR, DHFR2, DHX30, DISP1, DIXDC1, DLC1,
DLG5, DMAC2L, DNAH3, DNAJB6, DNAJC21, DNAJC22, DNM3, DNMBP, DNTTIP1, DOCK5, DOK7, DONSON, DPYSL2, DRAXIN, DTWD1, E2F7, ECT2, EED, EEF1AKMT2, EEF2K, EFNA5, EGFR, ELF4, ELFN2, ELK3,
ELOB, EMP3, EMSY, ENC1, ENO2, EPB41L4A, EPG5, EPHA4, EPHB3, EPS15, EPS15L1, EPS8, ERAP1, ERGIC2, ERO1A, ERRFI1, ESYT1, ESYT2, ETV1, ETV6, EVA1A, EXOC5, F13A1, F2R, F3,
F8, FADD, FANCA, FAR1, FARP1, FBLN1, FBXO2, FBXO4, FBXO6, FCHSD1, FCMR, FGD5, FGD6, FGF13, FGFR1, FHL1, FIBCD1, FIGNL1, FLAD1, FMNL3, FN1, FNBP1, FOXC1, FOXF1, FOXL1,
FOXP1, FPGT, FRMD8, FRMD8P1, FRYL, FUT8, FXYD5, FZD1, FZD7, GALNT10, GALNT11, GALNT12, GAS2L1, GAS2L3, GAS6, GCA, GCHFR, GDE1, GDPD5, GGCX, GIGYF2, GJC1, GKAP1, GLT8D1, GMFG,
GOT1, GPAA1, GPALPP1, GPC4, GPR75-ASB3, GPRASP2, GRK5, GSDMD, GTF2A1, GTF2F2, GTF2IRD2, GTF2IRD2B, GTSE1, H2AZ2, HAUS4, HAUS5, HECTD2, HELLS, HELZ, HERC3, HEXB, HHAT, HIVEP3, HJURP, HMCES,
HMG20B, HMGB1, HMGB3, HMGN3, HMGN5, HMMR, HNRNPH3, HP1BP3, HPCAL1, HPS3, HR, HSCB, HSD3B1, HSD3B2, HSPA2, HSPB8, HYCC2, IDH3G, IER2, IFIH1, IFT80, IGF1R, IGFBP3, IGFBP7, IKBIP,
IKBKE, IKBKG, IL15, IL15RA, IL1RAP, IL20RA, ILDR2, IMPACT, INPP5F, INVS, IQGAP3, IRAK2, IRF2BPL, ISCA2, ITGA6, ITGB1, ITGB8, JADE1, JCAD, JKAMP, JUN, KANK2, KAT2B, KATNAL1, KCMF1,
KCNN4, KDM1B, KDM2A, KDSR, KIAA1755, KIF14, KIF15, KIF18B, KIF20A, KIF23, KIF4A, KIF4B, KIF6, KLF10, KLF13, KLHL27, KLK6, KMT2A, KMT2C, KMT2E, KNL1, KNSTRN, KPNA4, KRABD5, KRIT1,
KRT13, L1CAM, L3MBTL3, LAPTM5, LETM2, LFNG, LGALS8, LHFPL6, LIF, LIMCH1, LIMD1, LIMK1, LIN54, LIPG, LNPK, LOXL2, LOXL4, LPCAT2, LRP11, LRP2, LSM14A, LTBP3, LY6E, LY96, LYPD6,
LYPD6B, MACF1, MAGI1, MAGI2, MAMLD1, MANSC1, MAP3K4, MAPK13, MAPK8, MAPKAP1, MARCHF3, MAVS, MBD4, MBNL2, MCM8, ME3, MEAK7, MECP2, MED31, MED6, MEGF10, MELK, MELTF, METTL23, MFF,
MGME1, MGST1, MIA, MIA2, MICA, MICALL1, MICB, MID1, MINDY2, MIOS, MITD1, MKI67, MLH1, MLYCD, MMD, MMP19, MN1, MORC4, MOSMO, MPG, MPHOSPH9, MPRIP, MRPL18, MSANTD3, MSRA,
MSRB3, MTFR2, MTIF3, MTRES1, MTRF1, MVB12A, MYBL1, MYO15B, MYO5B, NAA50, NAGA, NAPRT, NBEA, NBEAL2, NCAM1, NDC80, NDE1, NEK6, NEURL1B, NF1, NF2, NFATC2, NFATC2IP, NFIB, NFS1,
NFU1, NFX1, NFYB, NGFR, NGLY1, NHLRC2, NIBAN1, NME3, NME7, NMT1, NMT2, NNT, NOAZFP, NOG, NOS1AP, NPAS2, NPC2, NR2F2, NR3C1, NRIP1, NSD2, NT5DC1, NUF2, NUMB, NUSAP1,
NXPE3, OLFML2A, OMA1, OSBPL3, OSR1, OXTR, P2RY2, PABIR1, PABIR2, PADI1, PALS1, PAPLN, PAPOLA, PARP4, PAX6, PAX8, PC, PCDH1, PCDHGA3, PCLAF, PCNX4, PCTP, PDE12, PDGFC, PDK4,
PDLIM4, PDSS2, PFKFB4, PGAP6, PHACTR3, PHC2, PHLDA1, PHLDB1, PIAS3, PIK3C2B, PIMREG, PIR, PITPNA, PKD1L2, PKM, PLA2G7, PLAGL2, PLAU, PLEKHH1, PLEKHM3, PLGRKT, PLIN3, PLP2, PLPP2, PLPP3,
PLXNA1, PNPLA3, POC1B, POP5, POPDC3, PPP1CB, PPP1R3E, PPP1R7, PPP2CA, PPP2R5A, PPP2R5C, PRADC1, PRDX5, PREP, PRIM1, PRIM2, PRIMPOL, PRKCE, PRKX, PRKY, PRNP, PRP4K, PRR11, PRR13, PRR7,
PSD4, PSMB10, PSMB9, PSME1, PTAR1, PTPRE, PTPRN2, PTPRS, RAB27A, RABEP2, RAC2, RACGAP1, RAD1, RAD23A, RAPH1, RARRES2, RASSF10, RASSF5, RB1, RBFOX2, RBL1, RBM12B, RBSN, RCAN1, RCCD1,
RCOR3, RDH5, RHOU, RIBC2, RIMKLB, RIPK1, RIPK4, RLBP1, RMND5B, RNF213, RNF34, ROR1, RPE, RPEL1, RPH3AL, RPS6KA2, RPS6KA3, RPS6KA5, RRM2, RRP7A, RRP7BP, RSRC1, RTP4, RXRA, S100A13,
S100A5, SALL4, SAMD4A, SAMD4B, SAV1, SAXO6, SCAPER, SCLT1, SDC3, SEC11A, SEC14L4, SEC61A1, SEMA4D, SEMA6B, SERPINA5, SERPINE1, SERTAD2, SESTD1, SFR1, SFRP5, SFT2D2, SGK1, SGO1, SH2B3, SH3GLB2,
SH3TC2, SHB, SHC1, SHCBP1, SHMT1, SHOX2, SIK3, SIN3B, SKA2, SLC15A4, SLC16A4, SLC16A6, SLC20A1, SLC22A4, SLC25A18, SLC25A30, SLC25A37, SLC26A2, SLC36A1, SLC37A3, SLC38A6, SLC47A1, SLC47A2, SLC5A3, SLC6A6,
SLC9A6, SLC9A8, SLCO4A1, SMAD2, SMARCA1, SMCHD1, SMUG1, SNRPE, SNTB2, SNX21, SNX24, SNX8, SOAT1, SOCS3, SORL1, SOX4, SPAG1, SPAG16, SPAG5, SPARC, SPICE1, SPIN4, SPNS2, SPRY1, SPRYD4,
SRSF4, SSBP2, SSBP3, STAMBPL1, STAT2, STC2, STK10, STMN3, STN1, STYXL1, SULF2, SUPT20H, SVIP, SYNJ1, SYNJ2, SYNM, SYT12, SYT13, SYTL1, SYTL4, TAF10, TALDO1, TAP2, TAPBP, TBC1D4,
TCF19, TCFL5, TEP1, TFCP2, TFE3, TFPT, TGFB2, TGFBI, TGFBR3, TGM2, TGOLN2, TH, THOC5, THUMPD1, TIGD2, TIMP2, TIMP3, TIRAP, TK1, TLR4, TM4SF1, TMBIM4, TMED10, TMEM107, TMEM131,
TMEM158, TMEM209, TMEM218, TMEM255B, TMPO, TMPRSS3, TMTC4, TMX4, TNC, TNFAIP2, TNFRSF1A, TNFSF9, TOR2A, TOX2, TPM2, TPST1, TRDMT1, TRIM13, TRIM21, TRIM32, TRPV2, TUBG2, TUG1, TWIST2, TXNDC9,
TXNRD2, TYMS, UACA, UBASH3B, UBE2C, UBE2D3, UBE2E3, UBE2L6, UBE3B, UCN2, UGGT2, UNC13D, UNK, UPF3A, UQCRC2, UTRN, VAMP4, VANGL1, VAPB, VIM, VMP1, VPS13A, VPS13C, VPS29, VRK3,
WDR12, WDR54, WDR73, WFDC3, WSB2, XIAP, XRCC4, XRCC5, YEATS4, ZBTB18, ZBTB38, ZC3H6, ZCCHC24, ZFYVE19, ZFYVE28, ZNF117, ZNF260, ZNF318, ZNF329, ZNF395, ZNF488, ZNF490, ZNF518A, ZNF532, ZNF557,
ZNF558, ZNF595, ZNF641, ZNF697, ZNF708, ZNF716, ZNF718, ZNF726, ZNF728, ZNF732, ZNF827, ZNF878, ZNF880, ZNF90, ZNRF1, ZW10

Gene set: PMC4388387-pone.0122333.s005.xlsx-178 WTG down-Herbst Et Al 2014 2
Study: PMC4388387
